# Isopropamide Iodide

Organism: Homo sapiens
Source: DSigDB
Evidence: PubChem bioassay activity

Targets (8):
- CHRM4 (cholinergic receptor muscarinic 4)
- CHRM5 (cholinergic receptor muscarinic 5)
- APOBEC3A (apolipoprotein B mRNA editing enzyme catalytic subunit 3A)
- CTDSP1 (CTD small phosphatase 1): IC50 3.268 uM
- EIF4H (eukaryotic translation initiation factor 4H)
- ERAP1 (endoplasmic reticulum aminopeptidase 1)
- CHRM1 (cholinergic receptor muscarinic 1)
- TDP1 (tyrosyl-DNA phosphodiesterase 1): Potency 7.3078 uM; Potency 9.2 uM
